Transcription factor: PHOX2B (paired like homeobox 2B)
Species: Homo sapiens
Database: ChEA3 tissue library, innate immunity
Content: genes co-expressed with the factor in samples of this tissue

Co-expressed genes (300):
NXPH4 STMN2 SCD5 CTNNA2 EBF3 NSG2 NRXN1 REEP1 NCAN ELAVL4 EBF2 NUDT11 CDK5R1 RP11-382A20.3 NAPB APLP1 SLC17A6 RGMB PKIA PAK5 POU4F1 TMEM35A NFIB HSDL1 ADCYAP1
LMTK3 BEX1 TRAM1L1 HTATSF1 GNG2 NAP1L2 NREP CBLN1 NEO1 KIF26B INA MAP9 TCEAL2 CD24 CHD5 RALYL NAP1L3 NHLH2 ZIC1 DPYSL3 SLITRK1 SYT4 NDRG4 NTM FEZ1
SNAP91 FHL1 SIX2 SOX11 TUB FAM171A1 CASK CRMP1 RFX4 RAB3A EPHA7 TMEM196 KIF3A DIRAS1 IRX2 KIAA0408 CPE GPM6A SYT13 KLC1 CHGB GPM6B PFN2 TSPAN5 NEUROD6
SST BEX5 LRRN1 MYT1L NPAS3 CCDC184 RBFOX1 LHFPL4 PJA1 NADK2 ATP1A3 ROBO2 MORN4 GALNT8 LDB2 TUBB2B PPFIA2 ELAVL2 RBFOX2 BASP1 DLG2 SOBP PURG SOX4 KLHL1
ST6GAL2 NRG3 POU3F3 TCAF1 MAPT GNAO1 PDZD4 SEZ6L GRIN2B DNER NLGN3 NMNAT2 NEGR1 EFNB3 TUBA1A STMN3 NOL4 ADCY2 EN1 NRXN2 RCOR2 PSD2 MAGEF1 CASTOR3P TUBB4A
SNCAIP SOX1 SBK1 ZIC2 RCN2 CXADR GRIA2 NDN CHL1 DCX TMEM178B KCNQ2 KIF21A B4GAT1 CTNND2 PLPPR1 SCHIP1 ATAD1 SERTAD4 PCDH10 ATCAY USP22 NOVA1 CACNA2D1 MCF2L
RAB3C TMEM14A MAP6 SULT4A1 PODXL2 MRFAP1L1 CBY1 RUNX1T1 MARCHF4 MAGED4B MTURN FNBP1L HMGN1 ADGRB3 NLGN1 NFIA PTPRN2 PPP2R2B ZNF853 PHF21B GRIA1 NALF1 ST8SIA2 FRRS1L MAPK10
KIAA1549 PAK3 ZFTA SMOC1 ACTL6B NCAM2 C11orf87 BEX3 LRRIQ1 CACHD1 PCP4L1 NGRN KIF3C HABP4 TCEAL4 SKOR1 SHROOM2 ENO2 AUTS2 CDK5R2 STMN4 RGS8 CNTN1 ABI2 OLFM1
CBX1 ZIC4 LMX1B SV2A GDPD2 GABRA2 PRR36 ZNF536 IRX1 TSPAN7 TMEFF1 FGF11 PHYHIPL ZCCHC12 B3GALNT1 ARFGEF3 PNMA8A SCN3B DBN1 GRIA4 MEX3A PGAP4 GPRASP2 AQP4 ISLR2
FSTL5 YWHAE NAP1L5 SLC25A4 SPON1 LSM14A ZNF423 MLLT11 APBA2 SNAP25 SEMA6A KIF5C CDH2 ARMCX3 MDGA1 SLAIN1 DZIP3 DPYSL4 DPYSL5 PSIP1 SHC3 SCGN WNK2 TMSB15A GRIK5
GRIA3 THSD7A CLIP3 PPP1R3C CSRNP3 KIF5A CTXN1 NLGN4X CADPS NETO2 DZIP1 HMGCLL1 MAST1 FAM171B TMTC4 GPC2 RAB9B GPRASP1 CDO1 SPOCK3 SMIM10L2A RP3-403A15.5 MAP2 RAB6B ELFN2
BEX2 ADCY5 BCL11B UNC13A SRCIN1 DPP10 HEY1 DDAH1 SYBU GDAP1L1 ADAM23 ARK2C JPH4 GOLGA2P10 BCHE PIP4K2B DCLK2 MYT1 STX1B SALL2 DOK4 ATRX NYAP1 MYCN MPP2
